# positive regulation of NK T cell differentiation

Organism: Macaca mulatta
Source: Gene Ontology annotations
Aspect: biological process
Evidence codes: IEA electronic annotation

Any process that activates or increases the frequency, rate or extent of natural killer T cell differentiation.

Genes annotated directly (1):
- ZBTB16 (zinc finger and BTB domain containing 16): involved in, IEA

Identifier: GO:0051138
Synonyms: positive regulation of natural killer T cell differentiation; positive regulation of natural T cell differentiation; positive regulation of NK T lymphocyte differentiation; positive regulation of NK T-cell differentiation; positive regulation of NK T-lymphocyte differentiation; positive regulation of NKT cell differentiation
Parent terms: is a positive regulation of alpha-beta T cell differentiation; is a regulation of NK T cell differentiation
Regulates: positively regulates NK T cell differentiation
